dihydrolipoyl dehydrogenase (NADH) activity
Xenopus tropicalis, Gene Ontology annotations

Catalysis of the reaction: N(6)-[(R)-dihydrolipoyl]-L-lysyl-[protein] + NAD+ = N(6)-[(R)-lipoyl]-L-lysyl-[protein] + NADH + H+.

Identifier: GO:0004148
Parent terms: is a oxidoreductase activity, acting on a sulfur group of donors, NAD(P) as acceptor
Aspect: molecular function
Evidence codes: IBA biological aspect of ancestor; IEA electronic annotation

Genes annotated directly (1):
- dld (dihydrolipoamide dehydrogenase): enables, IEA; IBA
